Organism: Candidozyma auris
Source: Gene Ontology annotations
Aspect: cellular component
Evidence codes: IEA electronic annotation

Genes annotated directly (1):
- B9J08_003467: located in, IEA

GO term: rDNA protrusion
Any of the tandem arrays of rDNA localized at the periphery of the nucleus and protruding into the nucleolus, and associated proteins. May be visible as a single or double spot by DAPI staining.
Identifier: GO:0030875
Synonyms: ribosomal DNA protrusion
Parent terms: is a cellular anatomical structure; part of nucleolar chromatin
